GO term: plasma membrane copper ion transport
Species: Sus scrofa
Database: Gene Ontology annotations
Description: The directed movement of copper ions across the plasma membrane.
Identifier: GO:0015679
Synonyms: plasma membrane copper transport
Parent terms: is a copper ion transmembrane transport
Aspect: biological process
Evidence codes: IEA electronic annotation; ISS sequence or structural similarity

Genes annotated directly (1):
- SLC31A1 (solute carrier family 31 member 1): involved in, ISS; IEA
